Organism: Homo sapiens
Source: DisGeNET, curated associations
Class: Neoplastic Process

Associated genes (12):
- AKT1 (AKT serine/threonine kinase 1): score 0.30; CTD; 1 papers
- ALAD (aminolevulinate dehydratase): score 0.30; CTD; 1 papers
- CST3 (cystatin C): score 0.30; CTD; 1 papers
- CSTB (cystatin B): score 0.30; CTD; 1 papers
- CTSL (cathepsin L): score 0.30; CTD; 1 papers
- HES1 (hes family bHLH transcription factor 1): score 0.30; CTD; 1 papers
- NF2 (NF2, moesin-ezrin-radixin like (MERLIN) tumor suppressor): score 0.30; CTD; 1 papers
- PGR (progesterone receptor): score 0.30; CTD; 3 papers
- PTEN (phosphatase and tensin homolog): score 0.30; CTD; 1 papers
- SMO (smoothened, frizzled class receptor): score 0.30; CTD; 1 papers
- MLLT10 (MLLT10 histone lysine methyltransferase DOT1L cofactor): score 0.30; CTD; 1 papers
- BAP1 (BRCA1 associated deubiquitinase 1): score 0.30; CTD; 1 papers

Disease: Angiomatous Meningioma
UMLS: C0334608
